# Transforming growth factor beta superfamily

Organism: Homo sapiens
Source: HGNC gene groups

References: PMID:27638177.

Members (15):
- LEFTY2 (left-right determination factor 2)
- GDF11 (growth differentiation factor 11)
- GDF3 (growth differentiation factor 3)
- GDF1 (growth differentiation factor 1)
- GDF9 (growth differentiation factor 9)
- GDF7 (growth differentiation factor 7)
- AMH (anti-Mullerian hormone)
- GDF5 (growth differentiation factor 5)
- LEFTY1 (left-right determination factor 1)
- MSTN (myostatin)
- NODAL (nodal growth differentiation factor)
- GDF6 (growth differentiation factor 6)
- GDF10 (growth differentiation factor 10)
- GDF2 (growth differentiation factor 2)
- GDF15 (growth differentiation factor 15)

Further genes annotated to more specific terms (19):
BMP1, BMP10, BMP15, BMP2, BMP3, BMP4, BMP5, BMP6, BMP7, BMP8A, BMP8B, INHA, INHBA, INHBB, INHBC, INHBE, TGFB1, TGFB2, TGFB3

Identifier: HGNC group 1932
Parent terms: subgroup of Receptor ligands
Child terms with annotated genes: Bone morphogenetic proteins (BMP) (11); Inhibin subunits (INH) (5); Transforming growth factor beta family (TGFB) (3)
